Factor: CEBPB (CCAAT enhancer binding protein beta) (part 10 of 13)
Species: Homo sapiens
Database: GTRD 20.06
Method: at least one ChIP-seq meta-cluster of the factor in the promoter, -1000 to +100 bp from the transcription start site

Bound genes, continued:
MIR4443, MIR4449, MIR4450, MIR4453HG, MIR4458HG, MIR4463, MIR4464, MIR4465, MIR4466, MIR4470, MIR4471, MIR4472-2, MIR4473, MIR4477A, MIR4477B, MIR4479, MIR4480, MIR4482, MIR4483, MIR4488, MIR4490, MIR4491, MIR4492, MIR4493, MIR4494,
MIR449A, MIR449B, MIR449C, MIR4500, MIR4500HG, MIR4503, MIR4504, MIR4505, MIR4510, MIR4512, MIR4513, MIR4514, MIR4515, MIR4519, MIR451B, MIR4521, MIR4522, MIR4524B, MIR4525, MIR4527HG, MIR4528, MIR4530, MIR4531, MIR4537, MIR454,
MIR4636, MIR4638, MIR4639, MIR4642, MIR4645, MIR4648, MIR4650-1, MIR4652, MIR466, MIR4661, MIR4664, MIR4666B, MIR4667, MIR4668, MIR4670, MIR4671, MIR4672, MIR4673, MIR4674, MIR4675, MIR4676, MIR4677, MIR4678, MIR4684, MIR4692,
MIR4693, MIR4696, MIR4699, MIR4705, MIR4706, MIR4710, MIR4711, MIR4713HG, MIR4715, MIR4716, MIR4719, MIR4727, MIR4728, MIR4729, MIR4730, MIR4733, MIR4733HG, MIR4734, MIR4736, MIR4737, MIR4742, MIR4744, MIR4746, MIR4752, MIR4754,
MIR4757, MIR4759, MIR4762, MIR4766, MIR4771-2, MIR4772, MIR4773-1, MIR4774, MIR4780, MIR4782, MIR4783, MIR4786, MIR4789, MIR4791, MIR4794, MIR4795, MIR4796, MIR4797, MIR4799, MIR4802, MIR4803, MIR4804, MIR486-1, MIR489, MIR4999,
MIR5002, MIR5007, MIR5009, MIR5011, MIR503, MIR505, MIR506, MIR507, MIR5087, MIR5091, MIR5092, MIR5093, MIR5094, MIR510, MIR512-1, MIR514B, MIR5188, MIR518D, MIR5192, MIR5194, MIR5197, MIR523, MIR524, MIR525, MIR532,
MIR545, MIR548AA1, MIR548AD, MIR548AE2, MIR548AG1, MIR548AJ1, MIR548AK, MIR548AL, MIR548AN, MIR548AQ, MIR548AT, MIR548AY, MIR548BB, MIR548C, MIR548F2, MIR548H1, MIR548H2, MIR548H3, MIR548H5, MIR548I4, MIR548K, MIR548M, MIR548O, MIR548O2, MIR548P,
MIR548Q, MIR548T, MIR548V, MIR548X2, MIR548XHG, MIR548Y, MIR549A, MIR550B1, MIR551B, MIR552, MIR556, MIR557, MIR558, MIR5580, MIR5581, MIR5583-1, MIR5583-2, MIR5585, MIR5588, MIR5589, MIR5590, MIR562, MIR563, MIR567, MIR5681B,
MIR5684, MIR5689HG, MIR5692A1, MIR5692A2, MIR5692B, MIR5692C1, MIR5692C2, MIR5693, MIR5695, MIR5696, MIR570, MIR5700, MIR5704, MIR5706, MIR5707, MIR5708, MIR576, MIR578, MIR580, MIR582, MIR583, MIR583HG, MIR584, MIR587, MIR589,
MIR591, MIR592, MIR596, MIR598, MIR599, MIR605, MIR6068, MIR607, MIR6070, MIR6076, MIR6077, MIR6078, MIR6079, MIR6082, MIR6083, MIR6085, MIR6088, MIR6089, MIR609, MIR613, MIR6130, MIR616, MIR6165, MIR617, MIR624,
MIR626, MIR627, MIR633, MIR634, MIR638, MIR640, MIR642B, MIR643, MIR645, MIR648, MIR649, MIR6508, MIR651, MIR6512, MIR6515, MIR652, MIR659, MIR670HG, MIR6737, MIR6745, MIR6757, MIR6760, MIR6761, MIR6768, MIR6781,
MIR6782, MIR6792, MIR6793, MIR6812, MIR6814, MIR6815, MIR6818, MIR6821, MIR6825, MIR6827, MIR6839, MIR6853, MIR6856, MIR6857, MIR6860, MIR6864, MIR6868, MIR6870, MIR6874, MIR6888, MIR6892, MIR6895, MIR7-2, MIR7-3, MIR7-3HG,
MIR708, MIR7111, MIR7153, MIR7154, MIR7155, MIR7157, MIR7160, MIR7161, MIR744, MIR7515, MIR759, MIR760, MIR762, MIR762HG, MIR764, MIR766, MIR7845, MIR7848, MIR7849, MIR7850, MIR7853, MIR7973-1, MIR7973-2, MIR7974, MIR7977,
MIR7978, MIR802, MIR8053, MIR8056, MIR8058, MIR8059, MIR8061, MIR8062, MIR8063, MIR8066, MIR8067, MIR8070, MIR8083, MIR8086, MIR8087, MIR875, MIR9-1, MIR9-1HG, MIR9-3HG, MIR924HG, MIR93, MIR933, MIR942, MIR99A, MIR99AHG,
MIRLET7A1HG, MIRLET7A2, MIRLET7D, MIRLET7F1, MIRLET7G, MIRLET7I, MIRLET7IHG, MIS12, MIS18A, MIS18A-AS1, MIS18BP1, MISFA, MISO1, MISP, MISP3, MITD1, MITF, MIX23, MIXL1, MKI67, MKKS, MKLN1, MKLN1-AS, MKNK1, MKNK1-AS1,
MKNK2, MKRN1, MKRN2, MKRN2OS, MKRN3, MKS1, MKX, MLC1, MLEC, MLF1, MLF1-DT, MLF2, MLH1, MLH3, MLIP-IT1, MLKL, MLLT1, MLLT10, MLLT3, MLN, MLPH, MLST8, MLX, MLXIP, MLYCD,
MMAB, MMACHC, MMADHC, MMD, MME, MMEL1, MMP1, MMP10, MMP11, MMP12, MMP12P1, MMP15, MMP16, MMP17, MMP19, MMP2, MMP20, MMP20-AS1, MMP24OS, MMP25, MMP26, MMP27, MMP28, MMP3, MMP7,
MMP8, MMP9, MMRN1, MMS19, MMS22L, MMUT, MN1, MNAT1, MND1, MNDA, MNMIP1, MNS1, MNT, MNX1, MOAP1, MOB1A, MOB1B, MOB3A, MOB3B, MOB3C, MOB4, MOBP, MOCOS, MOCS1, MOCS2,
MOCS2-DT, MOCS3, MOG, MOGAT1, MOGAT2, MOGAT3, MOGS, MOK, MON1A, MON1B, MON2, MON2-AS1, MORC1-AS1, MORC2, MORC2-AS1, MORC3, MORC4, MORF4L1, MORF4L2, MORN1, MORN2, MORN3, MORN4, MORN5, MOS,
MOSMO, MOSPD1, MOSPD2, MOSPD3, MOV10, MOV10L1, MOXD1, MOXD2P, MPC1, MPC2, MPDU1, MPDU1-AS1, MPDZ, MPEG1, MPG, MPHOSPH10, MPHOSPH10P1, MPHOSPH6, MPHOSPH8, MPHOSPH9, MPIG6B, MPLKIP, MPND, MPO, MPP1,
MPP2, MPP3, MPP4, MPP7, MPPE1, MPPED2, MPRIP, MPST, MPV17, MPV17L2, MPZ, MPZL1, MPZL2, MPZL3, MR1, MRAP, MRAS, MRC2, MREG, MREGP1, MRFAP1, MRFAP1L1, MRFAP1L2, MRGBP, MRGPRF-AS1,
MRGPRG-AS1, MRGPRX1, MRGPRX10P, MRGPRX13P, MRGPRX2, MRGPRX3, MRGPRX7P, MRLN, MRM1, MRM2, MRM3, MRNIP, MRNIP-DT, MRO, MROCKI, MROH1, MROH2A, MROH2B, MROH5, MROH6, MROH7, MROH7-TTC4, MROH8, MRPL1, MRPL10,
MRPL11, MRPL12, MRPL13, MRPL14, MRPL15, MRPL16, MRPL17, MRPL18, MRPL19, MRPL2, MRPL20, MRPL20-AS1, MRPL21, MRPL22, MRPL24, MRPL27, MRPL28, MRPL3, MRPL30, MRPL32, MRPL33, MRPL34, MRPL35, MRPL35P2, MRPL36,
MRPL37, MRPL38, MRPL39, MRPL4, MRPL40, MRPL41, MRPL42, MRPL42P6, MRPL43, MRPL44, MRPL45, MRPL46, MRPL47, MRPL48, MRPL49, MRPL49P2, MRPL50, MRPL51, MRPL52, MRPL53, MRPL54, MRPL55, MRPL57, MRPL58, MRPL9,
MRPS10, MRPS11, MRPS12, MRPS14, MRPS15, MRPS16, MRPS17, MRPS17P3, MRPS17P5, MRPS18A, MRPS18B, MRPS18C, MRPS18CP7, MRPS2, MRPS21, MRPS21P5, MRPS22, MRPS23, MRPS24, MRPS26, MRPS27, MRPS28, MRPS30, MRPS30-DT, MRPS31,
MRPS31P1, MRPS31P5, MRPS33, MRPS34, MRPS35, MRPS35P2, MRPS36P3, MRPS5, MRPS5P4, MRPS7, MRPS7P1, MRPS9, MRPS9-AS2, MRRF, MRRFP1, MRS2, MRTFA, MRTFA-AS1, MRTFB, MRTO4, MS4A1, MS4A14, MS4A15, MS4A18, MS4A19P,
MS4A3, MS4A4A, MS4A4E, MS4A6A, MS4A6E, MS4A7, MS4A8, MSANTD2, MSANTD2-AS1, MSANTD3, MSANTD4, MSC, MSC-AS1, MSGN1, MSH2, MSH3, MSH4, MSH5, MSH5-SAPCD1, MSH6, MSI1, MSI2, MSL1, MSL2, MSL3,
MSL3P1, MSLN, MSLNL, MSMO1, MSMP, MSR1, MSRA, MSRB1, MSRB2, MSRB3, MST1, MST1L, MSTN, MSTO1, MSX2, MT-ATP6, MT-ATP8, MT-CO1, MT-CO2, MT-CO3, MT-CYB, MT-ND1, MT-ND2, MT-ND3, MT-ND4,
MT-ND4L, MT-ND5, MT-ND6, MT-RNR1, MT-RNR2, MT-TA, MT-TC, MT-TD, MT-TE, MT-TF, MT-TG, MT-TH, MT-TI, MT-TK, MT-TL1, MT-TL2, MT-TM, MT-TN, MT-TP, MT-TQ, MT-TR, MT-TS1, MT-TS2, MT-TT, MT-TW,
MT-TY, MT1E, MT1F, MT1G, MT1HL1, MT1M, MT1X, MT2A, MT3, MTA2, MTA3, MTAP, MTARC1, MTARC2, MTATP6P14, MTATP6P16, MTATP6P17, MTATP6P18, MTATP6P27, MTATP6P3, MTATP6P30, MTATP6P31, MTATP6P7, MTBP, MTCH1,
MTCH2, MTCH2P2, MTCH2P4, MTCL1, MTCL2, MTCL3, MTCO1P12, MTCO1P14, MTCO1P21, MTCO1P3, MTCO1P4, MTCO1P40, MTCO1P57, MTCO1P58, MTCO2P11, MTCO2P16, MTCO2P17, MTCO2P19, MTCO2P2, MTCO2P20, MTCO2P21, MTCO2P24, MTCO2P25, MTCO2P27, MTCO2P31,
MTCO2P32, MTCO2P33, MTCO2P4, MTCO2P5, MTCO2P7, MTCO2P8, MTCO2P9, MTCO3P12, MTCO3P20, MTCO3P27, MTCO3P28, MTCO3P38, MTCO3P47, MTCP1, MTCYBP1, MTCYBP10, MTCYBP15, MTCYBP18, MTCYBP19, MTCYBP20, MTCYBP21, MTCYBP22, MTCYBP23, MTCYBP24, MTCYBP28,
MTCYBP32, MTCYBP33, MTCYBP34, MTCYBP37, MTCYBP38, MTCYBP43, MTCYBP6, MTCYBP9, MTDH, MTDHP2, MTDHP3, MTDHP5, MTERF1, MTERF3, MTERF4, MTF1, MTF2, MTFMT, MTFR1, MTFR1L, MTFR2, MTG1, MTG2, MTHFD1, MTHFD1L,
MTHFD2, MTHFD2L, MTHFD2P1, MTHFD2P3, MTHFD2P7, MTHFR, MTHFS, MTHFSD, MTIF2, MTIF3, MTLN, MTM1, MTMR10, MTMR11, MTMR12, MTMR14, MTMR2, MTMR3, MTMR4, MTMR6, MTMR7, MTMR8, MTMR9, MTMR9LP, MTNAP1,
MTNAP1P1, MTND1P14, MTND1P16, MTND1P18, MTND1P19, MTND1P2, MTND1P22, MTND1P24, MTND1P25, MTND1P28, MTND1P3, MTND1P31, MTND1P33, MTND1P36, MTND1P37, MTND1P6, MTND1P9, MTND2P16, MTND2P20, MTND2P21, MTND2P23, MTND2P4, MTND2P5, MTND3P16, MTND3P19,
MTND3P23, MTND3P24, MTND3P4, MTND3P6, MTND3P8, MTND4LP1, MTND4LP16, MTND4LP21, MTND4LP26, MTND4LP31, MTND4LP5, MTND4LP7, MTND4LP9, MTND4P1, MTND4P10, MTND4P14, MTND4P15, MTND4P18, MTND4P24, MTND4P25, MTND4P28, MTND4P29, MTND4P3, MTND4P33, MTND4P35,
MTND5P1, MTND5P11, MTND5P12, MTND5P14, MTND5P18, MTND5P19, MTND5P20, MTND5P22, MTND5P23, MTND5P28, MTND5P3, MTND5P30, MTND5P31, MTND5P4, MTND5P41, MTND5P42, MTND5P8, MTND6P11, MTND6P13, MTND6P17, MTND6P2, MTND6P21, MTND6P25, MTND6P29, MTND6P33,
MTND6P4, MTND6P5, MTND6P6, MTO1, MTOR, MTOR-AS1, MTPAP, MTPN, MTR, MTRES1, MTRES1P2, MTREX, MTRF1, MTRF1L, MTRF1LP1, MTRFR, MTRNR2L9, MTRR, MTSS1, MTSS2, MTTP, MTURN, MTUS1, MTUS1-DT, MTUS2,
MTUS2-AS2, MTX1, MTX1LP, MTX2, MUC1, MUC12, MUC12-AS1, MUC13, MUC15, MUC16, MUC19, MUC20, MUC22, MUC5B, MUCL1, MUCL3, MUL1, MUPP, MUS81, MUSK, MUSTN1, MUTYH, MVB12A, MVB12B, MVD,
MVK, MVP, MX1, MX2, MXD1, MXD3, MXD4, MXI1, MXRA7, MYADM, MYB, MYBBP1A, MYBL1, MYBPC1, MYBPC2, MYBPH, MYBPHL, MYC, MYCBP, MYCBP2, MYCBP2-AS1, MYCBP2-AS2, MYCBPAP, MYCL, MYCL-AS1,
MYCN, MYCNUT, MYD88, MYDGF, MYEF2, MYEOV, MYG1, MYH1, MYH10, MYH11, MYH13, MYH14, MYH15, MYH16, MYH3, MYH4, MYH8, MYH9, MYH9-DT, MYL10, MYL11, MYL12-AS1, MYL12A, MYL12B, MYL4,
MYL5, MYL6, MYL6B, MYL6B-AS1, MYL9, MYLIP, MYLK, MYLK2, MYLK3, MYNN, MYO10, MYO15A, MYO15B, MYO16, MYO18A, MYO18B, MYO19, MYO1A, MYO1B, MYO1B-AS1, MYO1C, MYO1D, MYO1E, MYO1F, MYO1G,
MYO1H, MYO3A, MYO3B, MYO3B-AS1, MYO5A, MYO5B, MYO5C, MYO6, MYO7A, MYO7B, MYO9A, MYO9A-AS1, MYO9B, MYOC, MYOCD, MYOCOS, MYOF, MYOM1, MYOM2, MYOM3, MYORG, MYOT, MYOZ1, MYOZ3, MYPN,
MYPOP, MYRF, MYSM1, MYT1, MYT1L, MYT1L-AS1, MYZAP, MZB1, MZF1, MZT1, MZT2A, MZT2B, N4BP1, N4BP2, N4BP2L1, N4BP2L2, N4BP2L2-IT2, N4BP3, NAA10, NAA11, NAA15, NAA16, NAA20, NAA25, NAA30,
NAA35, NAA38, NAA40, NAA50, NAA60, NAA80, NAAA, NAALAD2, NAALADL1, NAALADL2, NAALADL2-AS3, NAB1, NAB2, NABP1, NABP2, NACA, NACA2, NACA4P, NACAP6, NACC1, NADK, NADK2, NADSYN1, NAE1, NAF1,
NAGA, NAGK, NAGLU, NAGPA, NAIF1, NAIP, NALCN, NALCN-AS1, NALF1, NALT1, NAMPT, NAMPT-AS1, NANOG, NANOS2, NANOS3, NANP, NANS, NAP1L1, NAP1L1P1, NAP1L3, NAP1L4, NAP1L4P3, NAPA, NAPB, NAPEPLD,
NAPG, NAPGP1, NAPRT, NAPSA, NAPSB, NARF, NARF-AS2, NARS1, NARS1P2, NARS2, NARS2-AS1, NASP, NAT1, NAT10, NAT14, NAT16, NAT2, NAT8, NAT9, NATD1, NAV2, NAV2-AS3, NAV3, NAXD, NAXD-AS1,
NAXE, NAXEP2, NBAS, NBDY, NBEA, NBEAL1, NBEAL2, NBEAP4, NBN, NBPF1, NBPF11, NBPF12, NBPF14, NBPF15, NBPF19, NBPF21P, NBPF25P, NBPF26, NBPF3, NBPF9, NBR1, NBR2, NCALD, NCAM1, NCAM1-AS2,
NCAM2, NCAPD2, NCAPD2P1, NCAPD3, NCAPG, NCAPG2, NCAPH, NCAPH2, NCBP1, NCBP2, NCBP2-AS1, NCBP2AS2, NCBP3, NCDN, NCEH1, NCF1, NCF2, NCF4, NCK1, NCK1-DT, NCK2, NCKAP1, NCKAP1L, NCKAP5-AS1, NCKAP5-AS2,
NCKAP5L, NCKIPSD, NCLN, NCOA1, NCOA2, NCOA3, NCOA4, NCOA5, NCOA5LP, NCOA6, NCOA7, NCOA7-AS1, NCOR1, NCOR1P3, NCOR2, NCR1, NCR3LG1, NCSTN, NDC1, NDC80, NDE1, NDEL1, NDFIP1, NDFIP2, NDFIP2-AS1,
NDNF, NDOR1, NDP, NDRG1, NDRG2, NDRG3, NDRG4, NDST1, NDST2, NDST3, NDST4, NDUFA1, NDUFA10, NDUFA11, NDUFA12, NDUFA13, NDUFA2, NDUFA3, NDUFA3P2, NDUFA5, NDUFA6, NDUFA6-DT, NDUFA7, NDUFA8, NDUFA9,
NDUFAB1, NDUFAB1P1, NDUFAF1, NDUFAF2, NDUFAF3, NDUFAF4, NDUFAF5, NDUFAF6, NDUFAF7, NDUFAF8, NDUFB1, NDUFB10, NDUFB11, NDUFB11P1, NDUFB1P2, NDUFB2, NDUFB2-AS1, NDUFB3, NDUFB4P12, NDUFB4P2, NDUFB4P6, NDUFB5, NDUFB6, NDUFB7, NDUFB8,
NDUFB8P1, NDUFB8P2, NDUFB9, NDUFC1, NDUFC2, NDUFC2-KCTD14, NDUFS1, NDUFS2, NDUFS3, NDUFS4, NDUFS5, NDUFS5P2, NDUFS6, NDUFS7, NDUFS8, NDUFV1, NDUFV1-DT, NDUFV2, NDUFV2-AS1, NDUFV2P1, NDUFV3, NEAT1, NEB, NEBL, NECAB1,
NECAB2, NECAB3, NECAP1, NECAP2, NECTIN1, NECTIN1-AS1, NECTIN3, NECTIN4, NEDD1, NEDD4, NEDD4L, NEDD8, NEDD8-MDP1, NEDD9, NEGR1, NEIL1, NEIL2, NEIL3, NEK1, NEK10, NEK11, NEK2, NEK2-DT, NEK3, NEK4,
NEK5, NEK6, NEK7, NEK8, NEK9, NELFA, NELFB, NELFCD, NELFE, NELL1, NELL2, NEMF, NEMP1, NEMP2, NEMP2-DT, NEO1, NEPRO-AS1, NES, NET1, NETO1, NETO2, NEU1, NEU3, NEURL1, NEURL1-AS1,
NEURL1B, NEURL2, NEURL3, NEURL4, NEUROD2, NEUROG3, NEXMIF, NEXN, NEXN-AS1, NF1, NF1P12, NF1P8, NF2, NFASC, NFAT5, NFATC1, NFATC2, NFATC2IP, NFATC2IP-AS1, NFATC3, NFATC4, NFE2, NFE2L1, NFE2L1-DT, NFE2L2,
NFE2L3, NFE4, NFIA, NFIA-AS1, NFIA-AS2, NFIB, NFIB-AS1, NFIC, NFIL3, NFIX, NFKB1, NFKB2, NFKBIA, NFKBIB, NFKBID, NFKBIE, NFKBIL1, NFKBIZ, NFRKB, NFS1, NFU1, NFX1, NFXL1, NFYA, NFYB,
NFYC, NGDN, NGEF, NGF-AS1, NGFR, NGLY1, NGRN, NHEG1, NHEJ1, NHERF1, NHERF2, NHLH2, NHLRC1, NHLRC2, NHLRC3, NHLRC4, NHP2, NHS, NHSL1, NHSL2, NHSL3, NIBAN1, NIBAN2, NIBAN3, NICN1,
NICOL1, NID1, NID2, NIF3L1, NIFK, NIFK-AS1, NIFKP1, NIFKP4, NIFKP7, NIM1K, NIN, NINJ1, NINJ2, NINJ2-AS1, NINL, NIP7, NIPA1, NIPA2, NIPAL1, NIPAL2, NIPAL3, NIPAL4, NIPBL, NIPSNAP1, NIPSNAP2,
NIPSNAP3A, NIPSNAP3B, NISCH, NIT1, NIT2, NKAIN1, NKAIN2, NKAIN4, NKAP, NKAPD1, NKAPL, NKAPP1, NKD1, NKD2, NKG7, NKILA, NKIRAS1, NKIRAS2, NKPD1, NKRF, NKTR, NKX2-1, NKX2-3, NKX2-4, NKX3-2,
NKX6-1, NKX6-2, NKX6-3, NLE1, NLGN1, NLGN2, NLGN4Y, NLGN4Y-AS1, NLK, NLN, NLRC3, NLRC4, NLRC5, NLRP1, NLRP10, NLRP11, NLRP12, NLRP2, NLRP3, NLRP7, NLRX1, NMD3, NME1, NME1-NME2, NME1P1,
NME2, NME3, NME4, NME5, NME6, NME7, NME9, NMI, NMNAT1, NMNAT2, NMNAT3, NMRAL1, NMRAL2P, NMRK1, NMRK2, NMS, NMT1, NMT2, NMTRS-TGA3-1, NMU, NMUR1, NNMT, NNT, NOA1, NOAZFP,
NOB1, NOC2L, NOC3L, NOC4L, NOCT, NOD1, NOD2, NODAL, NOG, NOL10, NOL11, NOL12, NOL3, NOL4L, NOL4L-AS1, NOL6, NOL7, NOL8, NOL8P1, NOL9, NOLC1, NOM1, NOMO1, NOMO3, NONO,
NOP10, NOP14, NOP16, NOP2, NOP35P1, NOP53, NOP56, NOP58, NOP9, NOPCHAP1, NORAD, NOS1, NOS1AP, NOS2, NOS3, NOSIP, NOSTRIN, NOTCH1, NOTCH2, NOTCH2P1, NOTCH4, NOTUM, NOVA1-DT, NOVA2, NOX1,
NOX4, NOX4P1, NOX5, NOXA1, NOXO1, NOXRED1, NPAS1, NPAS2, NPAS3, NPAT, NPB, NPBWR1, NPC1, NPC1L1, NPC2, NPDC1, NPEPPS, NPEPPSP1, NPFFR2, NPHP1, NPHP3, NPHP3-ACAD11, NPHP3-AS1, NPHP4, NPHS1,
NPHS2, NPIPB2, NPIPB8, NPL, NPLOC4, NPM1, NPM1P25, NPM1P38, NPM1P52, NPM2, NPM3, NPNT, NPPA-AS1, NPPC, NPR1, NPR3, NPRL2, NPRL3, NPSR1, NPSR1-AS1, NPTN, NPTX1, NPTX2, NPVF, NPW,
NPY1R, NPY2R, NPY5R, NQO1, NQO1-AS1, NQO1-DT, NQO2, NQO2-AS1, NR0B2, NR1D1, NR1D2, NR1H2, NR1H3, NR1H4, NR1I2, NR2C1, NR2C2, NR2C2AP, NR2E3, NR2F1, NR2F1-AS1, NR2F2, NR2F2-AS1, NR2F6, NR3C1,
NR3C2, NR4A1, NR4A2, NR4A3, NR5A2, NR6A1, NRAD1, NRAL, NRARP, NRAS, NRAV, NRBF2, NRBP1, NRBP2, NRCAM, NRDC, NRDE2, NREP, NREP-AS1, NREPP2, NRF1, NRG1, NRG2, NRG3, NRG4,
NRGN, NRIP1, NRIP2, NRIP3, NRIP3-DT, NRK, NRL, NRM, NRP1, NRP2, NRROS, NRSN2, NRSN2-AS1, NRTN, NRXN1, NRXN2, NRXN3, NRXN3-AS2, NSA2, NSD1, NSD2, NSD3, NSDHL, NSF, NSFL1C,
NSG1, NSG2, NSL1, NSMAF, NSMCE1, NSMCE1-DT, NSMCE2, NSMCE3, NSMCE4A, NSMF, NSRP1, NSRP1P1, NSUN2, NSUN3, NSUN4, NSUN5, NSUN6, NSUN7, NT5C, NT5C1A, NT5C1B, NT5C1B-RDH14, NT5C2, NT5C3A, NT5C3B,
NT5DC1, NT5DC1P1, NT5DC1P2, NT5DC2, NT5DC3, NT5DC4, NT5E, NT5M, NTAN1, NTAN1P1, NTAN1P2, NTAQ1, NTF3, NTF4, NTHL1, NTM, NTM-AS2, NTM-AS3, NTMT1, NTMT2, NTN4, NTNG1, NTNG2, NTPCR, NTRAS,
NTRK1, NTRK3, NTS, NUAK1, NUAK2, NUB1, NUBP1, NUBP2, NUBPL, NUCB1, NUCB2, NUCKS1, NUCKS1P1, NUCLEOLIN, NUDC, NUDCD1, NUDCD2, NUDCD3, NUDT1, NUDT12, NUDT13, NUDT16, NUDT16-DT, NUDT16L1, NUDT16L2P,
NUDT17, NUDT18, NUDT19, NUDT19P4, NUDT19P5, NUDT2, NUDT21, NUDT22, NUDT3, NUDT4, NUDT5, NUDT6, NUDT7, NUDT8, NUDT9, NUF2, NUFIP1, NUFIP2, NUMA1, NUMBL, NUP107, NUP133, NUP153, NUP155, NUP160,
NUP188, NUP205, NUP210, NUP210L, NUP210P1, NUP214, NUP35, NUP37, NUP42, NUP43, NUP50, NUP50-DT, NUP54, NUP58, NUP62, NUP85, NUP88, NUP93, NUP93-DT, NUP98, NUPR1, NUS1, NUSAP1, NUTF2, NUTF2P6,
NUTM1, NUTM2A-AS1, NUTM2B-AS1, NUTM2G, NVL, NWD1, NXF1, NXF3, NXF4, NXN, NXNL2, NXPE1, NXPE2, NXPE2P1, NXPE3, NXPE4, NXPH1, NXPH3, NXPH4, NXT1, NYAP1, NYAP2, NYNRIN, OAF, OARD1,
OAS1, OAS2, OAS3, OASL, OAT, OAZ1, OAZ2, OAZ3, OBI1, OBI1-AS1, OBSCN, OBSCN-AS1, OBSL1, OCEL1, OCIAD1, OCIAD1-AS1, OCIAD2, OCLN, OCRL, OCSTAMP, ODAD1, ODAD2, ODAD3, ODAD4, ODAM,
ODAPH, ODC1, ODF1, ODF2, ODF2L, ODF4, ODR4, OFD1, OFD1P6Y, OGA, OGDH, OGFOD1, OGFOD2, OGFOD3, OGFR, OGFR-AS1, OGFRL1, OGG1, OGN, OGT, OIP5, OIP5-AS1, OIT3, OLA1, OLA1P2,
OLAH, OLFM1, OLFM2, OLFM3, OLFML1, OLFML2A, OLFML2B, OLFML3, OLIG1, OLIG3, OLMALINC, OLR1, OMA1, OMD, ONECUT2, ONECUT3, OOEP, OOEP-AS1, OOEPP2, OOSP1P1, OOSP4B, OPA1, OPA3, OPALIN, OPCML,
OPLAH, OPN3, OPN4, OPN5, OPRL1, OPRM1, OPRPN, OPTC, OR10A4, OR10A5, OR10A7, OR10AA1P, OR10AB1P, OR10AD1, OR10AG1, OR10AK1P, OR10G2, OR10G4, OR10G6, OR10G7, OR10G8, OR10G9, OR10H1, OR10J2P, OR10J6P,
OR10J7P, OR10J8P, OR10K1, OR10N1P, OR10P1, OR10Q1, OR10R1P, OR10S1, OR10V1, OR10V2P, OR10W1, OR10X1, OR11A1, OR11G2, OR11H13P, OR11H5P, OR11K2P, OR11L1, OR11N1P, OR12D3, OR13A1, OR13C1P, OR13C2, OR13C5, OR13C6P,
OR13C9, OR13D1, OR13D2P, OR13G1, OR13K1P, OR13Z3P, OR14A2, OR14I1, OR14L1, OR1A2, OR1AB1P, OR1C1, OR1E2, OR1F12P, OR1F2P, OR1G1, OR1H1P, OR1K1, OR1L1, OR1L3, OR1L8, OR1M1, OR1P1, OR1Q1, OR2A12,
OR2A14, OR2A25, OR2A42, OR2A5, OR2AD1P, OR2AE1, OR2AG1, OR2AG2, OR2AH1P, OR2AI1P, OR2AK2, OR2AP1, OR2AT1P, OR2AT2P, OR2AT4, OR2B3, OR2B4P, OR2B6, OR2B7P, OR2C1, OR2F1, OR2G1P, OR2H4P, OR2I1, OR2J1,
OR2J2, OR2J3, OR2K2, OR2L13, OR2L1P, OR2L3, OR2L5, OR2L6P, OR2M2, OR2P1P, OR2Q1P, OR2R1P, OR2S2, OR2T1, OR2T10, OR2T27, OR2T3, OR2T32P, OR2T6, OR2T7, OR2T8, OR2V2, OR2W1, OR2W1-AS1, OR2W3,
OR2W4P, OR2W6P, OR3A1, OR3A3, OR4A11P, OR4A13P, OR4A16, OR4A17P, OR4A1P, OR4A21P, OR4A3P, OR4A40P, OR4A41P, OR4A42P, OR4A44P, OR4A45P, OR4A5, OR4A6P, OR4A7P, OR4C10P, OR4C12, OR4C15, OR4C16, OR4C49P, OR4C4P,
OR4D11, OR4D5, OR4D8P, OR4D9, OR4F13P, OR4F15, OR4F28P, OR4G11P, OR4H12P, OR4K1, OR4K11P, OR4K12P, OR4K13, OR4K14, OR4K15, OR4K17, OR4K3, OR4K5, OR4K8P, OR4P1P, OR4Q3, OR4S2, OR4W1P, OR51A5P, OR51A6P,
OR51A9P, OR51B2, OR51B3P, OR51B5, OR51C4P, OR51E2, OR51F1, OR51F2, OR51F3P, OR51F4P, OR51G1, OR51H2P, OR51I2, OR51J1, OR51K1P, OR51M1, OR51S1, OR51V1, OR52B1P, OR52B3P, OR52B5P, OR52E1, OR52E3P, OR52E4, OR52E5,
OR52E7P, OR52E8, OR52H1, OR52I1, OR52J2P, OR52J3, OR52K2, OR52N3P, OR52N4, OR52P1, OR52R1, OR52V1P, OR52Z1, OR56A4, OR56B1, OR56B2, OR56B3P, OR5AC1, OR5AK1P, OR5AK4P, OR5AL2P, OR5AN1, OR5AN2P, OR5AP2, OR5AQ1P,
OR5AR1, OR5AZ1P, OR5B10P, OR5B12, OR5B15P, OR5B17, OR5B19P, OR5B2, OR5B21, OR5B3, OR5BC1P, OR5BE1P, OR5BH1P, OR5BJ1P, OR5BN1P, OR5BQ1P, OR5D14, OR5D16, OR5D17P, OR5D18, OR5D3, OR5F1, OR5F2P, OR5G3, OR5G5P,
OR5H14, OR5H15, OR5H2, OR5H3P, OR5H4P, OR5H5P, OR5H6, OR5H7P, OR5I1, OR5K2, OR5K3, OR5L2, OR5M2P, OR5M3, OR5M4P, OR5M7P, OR5M8, OR5M9, OR5P2, OR5P3, OR5T2, OR5V1, OR6A2, OR6B1, OR6C2,
OR6C5P, OR6C6, OR6C68, OR6C70, OR6C74, OR6C75, OR6D1P, OR6F1, OR6J1, OR6K3, OR6K6, OR6M1, OR6N1, OR6P1, OR6R1P, OR6Y1, OR7A17, OR7A1P, OR7A5, OR7D2, OR7E102P, OR7E108P, OR7E10P, OR7E12P, OR7E14P,
OR7E19P, OR7E22P, OR7E24, OR7E25P, OR7E2P, OR7E35P, OR7E59P, OR7G2, OR7K1P, OR8B12, OR8B6P, OR8B8, OR8D1, OR8D2, OR8G2P, OR8G3, OR8G5, OR8H1, OR8H2, OR8H3, OR8I2, OR8J2, OR8J3, OR8K1, OR8K3,
OR8U1, OR8U3, OR9A2, OR9G1, OR9G3P, OR9H1, OR9I3P, OR9M1P, OR9Q1, ORAI3, ORC1, ORC2, ORC3, ORC4, ORC5, ORC6, ORM1, ORM2, ORMDL1, ORMDL1P1, ORMDL2, ORMDL3, OS9, OSBP, OSBP2,
OSBPL10, OSBPL10-AS1, OSBPL1A, OSBPL3, OSBPL5, OSBPL6, OSBPL7, OSBPL8, OSBPL9, OSBPL9P1, OSBPL9P3, OSBPL9P5, OSCAR, OSCP1, OSER1, OSER1-DT, OSGEP, OSGEPL1, OSGEPL1-AS1, OSGIN1, OSGIN2, OSM, OSMR, OSR1, OSR2,
OST4, OSTC, OSTCP1, OSTCP3, OSTF1, OSTM1, OSTN, OTOF, OTOG, OTOGL, OTOL1, OTOR, OTP, OTUB1, OTUB2, OTUD1, OTUD3, OTUD4, OTUD5, OTUD6B, OTUD6B-AS1, OTUD7A, OTUD7B, OTULIN, OTULIN-DT,
OTULINL, OTX1, OVAAL, OVCA2, OVCH1, OVCH2, OVGP1, OVOL1, OVOL2, OXA1L, OXA1L-DT, OXCT1, OXER1, OXLD1, OXNAD1, OXR1, OXSM, OXSR1, OXT, OXTR, P2RX1, P2RX2, P2RX4, P2RX5, P2RX5-TAX1BP3,
P2RX6, P2RX7, P2RY1, P2RY11, P2RY12, P2RY13, P2RY14, P2RY2, P2RY6, P2RY8, P3H1, P3H2, P3H4, P4HA1, P4HA2, P4HA3, P4HB, P4HTM, PA2G4, PAAF1, PABIR1, PABIR3, PABPC1, PABPC1L, PABPC4,
PABPC4L, PABPC5, PABPN1, PACC1, PACRG, PACRG-AS1, PACRG-AS2, PACRGL, PACS1, PACS2, PACSIN1, PACSIN2, PACSIN3, PADI2, PADI4, PADI6, PAEP, PAF1, PAFAH1B1, PAFAH1B2, PAFAH1B2P2, PAFAH1B3, PAFAH2, PAG1, PAGE2B,
PAH, PAICS, PAICSP2, PAICSP7, PAIP1, PAIP2, PAK1, PAK1IP1, PAK2, PAK3, PAK4, PALB2, PALD1, PALLD, PALM, PALM2, PALM2AKAP2, PALM3, PALMD, PALS1, PALS2, PAM, PAM16, PAMR1, PAN2,
PAN3, PANK1, PANK1-AS1, PANK2, PANK3, PANK3P1, PANK4, PANX1, PANX3, PAOX, PAPLN, PAPOLA, PAPOLG, PAPPA, PAPPA2, PAPSS1, PAPSS2, PAQR3, PAQR4, PAQR5, PAQR5-DT, PAQR8, PAQR9-AS1, PARAIL, PARD3,
PARD6A, PARD6B, PARD6G, PARD6G-AS1, PARG, PARGP1, PARK7, PARL, PARM1, PARN, PARP1, PARP10, PARP11, PARP11-AS1, PARP12, PARP14, PARP15, PARP16, PARP2, PARP3, PARP4, PARP4P3, PARP6, PARP8, PARP9,
PARPBP, PARS2, PARVA, PARVB, PARVG, PASK, PATE1, PATE2, PATE3, PATJ, PATL1, PATL1-DT, PATL2, PATZ1, PAWR, PAWRP1, PAX1, PAX2, PAX3, PAX6, PAX8, PAX8-AS1, PAXBP1, PAXBP1-AS1, PAXBP1P1,
PAXIP1, PBDC1, PBK, PBLD, PBRM1, PBX1, PBX1-AS1, PBX2, PBX3, PBX4, PBXIP1, PC, PCAT19, PCAT7, PCBD1, PCBD2, PCBP1, PCBP1-AS1, PCBP2, PCBP2P4, PCBP3, PCBP4, PCCA, PCCB, PCDH1,
PCDH10, PCDH11Y, PCDH12, PCDH15, PCDH18, PCDH19, PCDH20, PCDH7, PCDH9, PCDH9-AS1, PCDH9-AS2, PCDHA1, PCDHA10, PCDHA12, PCDHA3, PCDHA4, PCDHA5, PCDHA7, PCDHA8, PCDHA9, PCDHAC2, PCDHB1, PCDHB10, PCDHB11, PCDHB12,
PCDHB13, PCDHB14, PCDHB15, PCDHB18P, PCDHB2, PCDHB3, PCDHB4, PCDHB6, PCDHB8, PCDHB9, PCDHGA10, PCDHGA11, PCDHGA12, PCDHGA2, PCDHGA5, PCDHGA7, PCDHGA9, PCDHGB2, PCDHGB3, PCDHGB4, PCDHGB5, PCDHGC3, PCED1A, PCED1B, PCED1B-AS1,
PCF11, PCGF1, PCGF3, PCGF3-AS1, PCGF5, PCGF6, PCID2, PCIF1, PCK1, PCK2, PCLAF, PCLO, PCM1, PCMT1, PCMTD1, PCMTD2, PCNA, PCNP, PCNT, PCNX1, PCNX2, PCNX3, PCNX4, PCNX4-DT, PCOLCE,
PCOLCE-AS1, PCOLCE2, PCP4, PCSK1N, PCSK2, PCSK4, PCSK5, PCSK6, PCSK6-AS1, PCSK7, PCSK9, PCTP, PCYOX1, PCYOX1L, PCYT1A, PCYT2, PDAP1, PDC-AS1, PDCD1, PDCD10, PDCD11, PDCD1LG2, PDCD2, PDCD2L, PDCD4,
PDCD5, PDCD6, PDCD6IP, PDCD6IPP1, PDCD6IPP2, PDCD7, PDCL, PDCL3, PDCL3P6, PDE11A, PDE1A, PDE1B, PDE1C, PDE2A, PDE2A-AS1, PDE3A, PDE3B, PDE4A, PDE4B, PDE4C, PDE4D, PDE4D-AS1, PDE4DIP, PDE4DIPP6, PDE5A,
PDE6A, PDE6B, PDE6C, PDE6D, PDE6G, PDE7A, PDE7B, PDE7B-AS1, PDE8A, PDE8B, PDE9A, PDF, PDGFA, PDGFA-DT, PDGFB, PDGFC, PDGFD, PDGFRA, PDGFRB, PDGFRL, PDHA1, PDHA1P1, PDHB, PDHX, PDIA2,
PDIA3, PDIA4, PDIA5, PDIA6, PDIK1L, PDK1, PDK2, PDK3, PDK4, PDLIM1, PDLIM2, PDLIM3, PDLIM4, PDLIM5, PDLIM7, PDP1, PDP2, PDPK1, PDPN, PDPR2P, PDRG1, PDS5A, PDS5B, PDSS1, PDSS2,
PDXDC1, PDXDC2P, PDXDC2P-NPIPB14P, PDXK, PDXP, PDXP-DT, PDYN-AS1, PDZD11, PDZD2, PDZD7, PDZD9, PDZK1, PDZK1IP1, PDZK1P1, PDZPH1P, PDZRN3, PDZRN3-AS1, PDZRN4, PEA15, PEAK1, PEAK3, PEAR1, PEBP1, PEBP4, PECAM1,
PECR, PEDS1, PEDS1-UBE2V1, PEF1, PEG10, PEG13, PELATON, PELI1, PELI2, PELI3, PELO-AS1, PELP1, PELP1-DT, PEMT, PENK, PENK-AS1, PEPD, PER1, PER2, PER3, PES1, PES1P1, PET100, PET117, PEX1,
PEX10, PEX11A, PEX11B, PEX11G, PEX12, PEX13, PEX14, PEX16, PEX19, PEX2, PEX26, PEX3, PEX39, PEX5, PEX5L, PEX6, PEX7, PFAS, PFDN1, PFDN1P2, PFDN2, PFDN4, PFDN4P1, PFDN5, PFDN6,
PFKFB2, PFKFB3, PFKFB3-AS1, PFKFB4, PFKL, PFKM, PFKP, PFN1, PFN2, PFN4, PFPLP, PGA3, PGA5, PGAM1, PGAM1P5, PGAM4, PGAM5, PGAP1, PGAP2, PGAP3, PGAP4, PGAP6, PGBD1, PGBD2, PGBD4,
PGBD5, PGC, PGCKA1, PGD, PGDP1, PGGHG, PGGT1B, PGK1, PGK1P2, PGLS, PGLS-DT, PGLYRP4, PGM1, PGM2, PGM2L1, PGM3, PGM5, PGM5P2, PGM5P3-AS1, PGP, PGR, PGRMC1, PGRMC2, PGS1, PHACTR1,
PHACTR2, PHACTR2-AS1, PHACTR2P1, PHACTR3, PHACTR4, PHAF1, PHAX, PHB1, PHB1P14, PHB2, PHC1, PHC2, PHC3, PHETA1, PHETA2, PHEX, PHEX-AS1, PHF1, PHF10, PHF11, PHF12, PHF13, PHF14, PHF19, PHF2,
PHF20, PHF20L1, PHF21A, PHF23, PHF24, PHF3, PHF5A, PHF5AP4, PHF7, PHF8, PHGDH, PHGR1, PHIP, PHKA1, PHKA2, PHKB, PHKG1, PHKG1P1, PHKG1P3, PHKG2, PHLDA1, PHLDA2, PHLDA3, PHLDB1, PHLDB2,
PHLDB3, PHLPP1, PHLPP2, PHOSPHO1, PHOSPHO2, PHOX2B, PHOX2B-AS1, PHPT1, PHRF1, PHTF1, PHTF2, PHYH, PHYHD1, PHYHIP, PHYKPL, PI15, PI16, PI3, PI4K2A, PI4K2B, PI4KA, PI4KB, PIAS1, PIAS2, PIAS3,
PIAS4, PIBF1, PICALM, PICART1, PICK1, PIDD1, PIERCE1, PIERCE2, PIEZO1, PIEZO1P1, PIEZO2, PIF1, PIGA, PIGB, PIGBOS1, PIGC, PIGF, PIGG, PIGH, PIGK, PIGL, PIGM, PIGN, PIGO, PIGO-AS1,
PIGP, PIGPP4, PIGQ, PIGQP1, PIGS, PIGT, PIGU, PIGUP1, PIGV, PIGW, PIGX, PIGZ, PIH1D1, PIH1D2, PIK3AP1, PIK3C2A, PIK3C2B, PIK3C2G, PIK3C3, PIK3CA, PIK3CA-DT, PIK3CB, PIK3CD, PIK3CD-AS1, PIK3CD-AS2,
PIK3CG, PIK3IP1, PIK3R1, PIK3R2, PIK3R3, PIK3R4, PIK3R5, PIKFYVE, PILRA, PIM1, PIM2, PIM3, PIMREG, PIN1, PIN1-DT, PIN4, PINK1, PINX1, PIP4K2A, PIP4K2B, PIP4K2C, PIP4P1, PIP4P2, PIP5K1A, PIP5K1B,
PIP5K1C, PIP5KL1, PIPOX, PIR, PIRAT1, PISD, PITHD1, PITPNA, PITPNA-AS1, PITPNB, PITPNC1, PITPNM1, PITPNM2, PITPNM2-AS1, PITPNM3, PITRM1, PITX1, PITX1-AS1, PITX2, PITX3, PIWIL1, PIWIL2, PIWIL3, PIWIL4, PIWIL4-AS1,
PJA1, PJA2, PJVK, PKD1, PKD1L1, PKD1L1-AS1, PKD1L2, PKD2, PKD2L2, PKDREJ, PKHD1-AS1, PKHD1L1, PKIA, PKIB, PKIG, PKLR, PKM, PKMYT1, PKN1, PKN2, PKN2-AS1, PKN3, PKNOX1, PKNOX2, PKNOX2-DT,
PKP2, PKP3, PKP4, PKP4-AS1, PLA1A, PLA2G12A, PLA2G15, PLA2G2A, PLA2G2C, PLA2G2D, PLA2G2E, PLA2G4A, PLA2G4B, PLA2G4C, PLA2G4D, PLA2G4F, PLA2G5, PLA2G6, PLA2R1, PLAA, PLAAT3, PLAAT4, PLAAT5, PLAC1, PLAC8,
PLAC8L1, PLAC9, PLAC9P1, PLAG1, PLAGL1, PLAGL2, PLAT, PLAU, PLAUR, PLB1, PLBD1, PLBD1-AS1, PLBD2, PLCB1-IT1, PLCB2, PLCB3, PLCB4, PLCD1, PLCD3, PLCD4, PLCE1, PLCE1-AS2, PLCG1, PLCH1, PLCH1-AS1,
PLCH2, PLCL1, PLCL2, PLCXD1, PLCXD2, PLCZ1, PLD1, PLD2, PLD3, PLD5, PLD6, PLEC, PLEK, PLEK2, PLEKHA1, PLEKHA2, PLEKHA3, PLEKHA4, PLEKHA5, PLEKHA6, PLEKHA7, PLEKHA8, PLEKHA8P1, PLEKHB1, PLEKHB2,
PLEKHB2P1, PLEKHD1, PLEKHF1, PLEKHF2, PLEKHG1, PLEKHG2, PLEKHG3, PLEKHG4, PLEKHG4B, PLEKHG5, PLEKHG7, PLEKHH1, PLEKHH2, PLEKHH3, PLEKHJ1, PLEKHM1, PLEKHM1P1, PLEKHM2, PLEKHM3, PLEKHO1, PLEKHO2, PLEKHS1, PLG, PLGRKT, PLIN1,
PLIN2, PLIN3, PLIN4, PLIN5, PLK1, PLK2, PLK3, PLK4, PLK5, PLLP, PLN, PLOD1, PLOD2, PLOD3, PLP1, PLP2, PLPBP, PLPP1, PLPP2, PLPP3, PLPP4, PLPP5, PLPP6, PLPPR1, PLPPR2,
PLPPR4, PLRG1, PLS1, PLS3, PLS3-AS1, PLSCR1, PLSCR2, PLSCR3, PLSCR4, PLSCR4P1, PLSCR5, PLSCR5-AS1, PLTP, PLVAP, PLXDC1, PLXDC2, PLXNA2, PLXNA4, PLXNA4-AS2, PLXNB1, PLXNB2, PLXNB3, PLXNC1, PLXNC1-AS1, PLXND1,
PM20D2, PMAIP1, PMCH, PMCHL2, PMEL, PMEPA1, PMF1, PMF1-BGLAP, PMFBP1, PML, PMM1, PMP2, PMP22, PMPCA, PMPCB, PMS1, PMS2, PMS2CL, PMS2P12, PMS2P4, PMVK, PNCK, PNISR, PNKD, PNKP,
PNLIPRP1, PNLIPRP2, PNLIPRP3, PNMA1, PNMA2, PNMA5, PNMA8C, PNN, PNO1, PNOC, PNP, PNPLA1, PNPLA2, PNPLA3, PNPLA4, PNPLA6, PNPLA7, PNPLA8, PNPO, PNPT1, PNRC1, PNRC1-DT, PNRC2, POC1A, POC1B-GALNT4
